Vasopressin V1b receptor (V1BR)
Therapeutic Target Database, successful target

Gene: AVPR1B
Synonyms: Vasopressin V3 receptor; Vasopressin V(1b) Receptor; VPR3; V1bR; Antidiuretic hormone receptor 1b; AVPR3; AVPR V3; AVPR V1b
Class: GPCR rhodopsin
Function: The activity of this receptor is mediated by G proteins which activate a phosphatidyl-inositol-calcium second messenger system. Receptor for arginine vasopressin.

Drugs by highest clinical status
Approved: Mozavaptan (inhibitor); Oxytocin (agonist); Desmopressin (agonist)
Phase 4: ATOSIBAN (inhibitor)
Phase 2: ABT-436 (modulator); SSR149415 (antagonist)
Investigative: [3H]nelivaptan (antagonist); YM 471 (antagonist); YM 218 (antagonist); D[Orn8(5/6C-Flu)]VT (inhibitor); [Val4]AVP (agonist); d[Pen1,Tyr(Me)2]AVP (antagonist); D[Thr4,Lys8(5/6C-Flu)]VT (inhibitor); [HO1][Orn8(5/6C-Flu)]VT (inhibitor); D[D-3-Pal2]AVP (inhibitor); D[Thr4,Orn8(5/6C-Flu)]VT (inhibitor); [HO1][Lys8(5/6C-Flu)]VT (inhibitor); [Lys8(Alexa 488) ]PVA (inhibitor); D[Lys8(5/6-Flu)]VT (inhibitor); [HO1][Thr4,Orn8(5/6C-Flu)]VT (inhibitor); [HO1][Thr4,Lys8(5/6C-Flu)]VT (inhibitor); ARGENINE VASOPRESSIN (inhibitor); D[Arg4,Orn8]VP (inhibitor); D[Leu4,Lys8]VP (inhibitor); D[Arg4,Lys8]VP (inhibitor); D[Cha4,Lys8]VP (inhibitor); D[Cha4,Orn8]VP (inhibitor); D[Leu4,Dab8]VP (inhibitor); D[Cha4]AVP (inhibitor); D[Cha4,Dap8]VP (inhibitor); D[Leu4]AVP (inhibitor); D[Cha4,Dab8]VP (inhibitor); d(CH2)5[Tyr(Me)2]AVP (antagonist); D[Leu4,Dap8]VP (inhibitor); D[Orn4,Lys8]VP (inhibitor); D[Arg4]AVP (inhibitor); D[Arg4,Dab8]VP (inhibitor); D[Leu4,Orn8]VP (inhibitor); D[Val4]AVP (inhibitor); D[Orn4,Orn8]VP (inhibitor); D[Orn4]AVP (inhibitor)
